Organism: Canis lupus familiaris
Source: Gene Ontology annotations
Aspect: biological process
Evidence codes: IEA electronic annotation

Genes annotated directly (1):
- WNT3A (Wnt family member 3A): involved in, IEA

GO term: negative regulation of dopaminergic neuron differentiation
Any process that stops, prevents or reduces the frequency, rate or extent of dopaminergic neuron differentiation.
Identifier: GO:1904339
Synonyms: down regulation of dopaminergic neuron differentiation; down-regulation of dopaminergic neuron differentiation; downregulation of dopaminergic neuron differentiation
Parent terms: is a negative regulation of neuron differentiation; is a regulation of dopaminergic neuron differentiation
Regulates: negatively regulates dopaminergic neuron differentiation
